microRNA set: molecular function regulator
Species: Homo sapiens
Database: miEAA, miRPathDB GO Molecular function mature

microRNAs (19):
hsa-miR-126-3p, hsa-miR-203a-3p, hsa-miR-34c-5p, hsa-miR-152-3p, hsa-miR-429, hsa-miR-148a-3p, hsa-miR-21-5p, hsa-miR-31-5p, hsa-miR-199a-5p, hsa-miR-451a, hsa-miR-4724-5p, hsa-miR-29b-3p, hsa-miR-200c-3p, hsa-miR-494-3p, hsa-miR-214-3p, hsa-miR-223-3p, hsa-miR-34a-5p, hsa-miR-335-5p, hsa-miR-424-3p
